CENPK
Homo sapiens, miEAA, miRTarBase mature

microRNAs (18):
hsa-miR-106a-3p, hsa-miR-1252-3p, hsa-miR-192-5p, hsa-miR-215-5p, hsa-miR-3646, hsa-miR-3662, hsa-miR-3680-3p, hsa-miR-374a-5p, hsa-miR-374b-5p, hsa-miR-450b-5p, hsa-miR-4528, hsa-miR-507, hsa-miR-557, hsa-miR-5589-3p, hsa-miR-6734-3p, hsa-miR-6759-3p, hsa-miR-885-3p, hsa-miR-95-5p
